Gene set: accessory
Organism: Homo sapiens
Source: Harmonizome dataset GeneRIF Biological Term Annotations
Set type: biological term
Association: gene-biological term associations from literature-supported statements describing functions of genes
Measurement: association by literature curation

Genes (96):
- APOC2 (apolipoprotein C2)
- AQP4 (aquaporin 4)
- CADM1 (cell adhesion molecule 1)
- CALR (calreticulin)
- CAV1 (caveolin 1)
- CCL5 (C-C motif chemokine ligand 5)
- CCR9 (C-C motif chemokine receptor 9)
- CD226 (CD226 molecule)
- CD274 (CD274 molecule)
- CD38 (CD38 molecule)
- CLCN5 (Cl-/H+ antiporter 5)
- CPLX1 (complexin 1)
- CXCL12 (C-X-C motif chemokine ligand 12)
- CXCL13 (C-X-C motif chemokine ligand 13)
- CXCR4 (C-X-C motif chemokine receptor 4)
- CXCR5 (C-X-C motif chemokine receptor 5)
- DGKE (diacylglycerol kinase epsilon)
- DHX36 (DEAH-box helicase 36)
- DNMT1 (DNA methyltransferase 1)
- DNMT3B (DNA methyltransferase 3 beta)
- E2F7 (E2F transcription factor 7)
- EGFR (epidermal growth factor receptor)
- EIF4A1 (eukaryotic translation initiation factor 4A1)
- EIF4A2 (eukaryotic translation initiation factor 4A2)
- EIF4B (eukaryotic translation initiation factor 4B)
- EIF4H (eukaryotic translation initiation factor 4H)
- EIF5B (eukaryotic translation initiation factor 5B)
- ENG (endoglin)
- FADD (Fas associated via death domain)
- FAS (Fas cell surface death receptor)
- GAD2 (glutamate decarboxylase 2)
- GGA1 (golgi associated, gamma adaptin ear containing, ARF binding protein 1)
- GPHN (gephyrin)
- HCN3 (hyperpolarization activated cyclic nucleotide gated potassium channel 3)
- HLA-DPB1 (major histocompatibility complex, class II, DP beta 1)
- HSPD1 (heat shock protein family D (Hsp60) member 1)
- HTR1A (5-hydroxytryptamine receptor 1A)
- IFNAR1 (interferon alpha and beta receptor subunit 1)
- IGF1 (insulin like growth factor 1)
- IL17A (interleukin 17A)
- IL1A (interleukin 1 alpha)
- IL1B (interleukin 1 beta)
- IL1R1 (interleukin 1 receptor type 1)
- IL1RAP (interleukin 1 receptor accessory protein)
- IL1RAPL2 (interleukin 1 receptor accessory protein like 2)
- IRF3 (interferon regulatory factor 3)
- JUN (Jun proto-oncogene, AP-1 transcription factor subunit)
- KCND3 (potassium voltage-gated channel subfamily D member 3)
- KCNE1 (potassium voltage-gated channel subfamily E regulatory subunit 1)
- KCNE3 (potassium voltage-gated channel subfamily E regulatory subunit 3)
- KCNIP2 (potassium voltage-gated channel interacting protein 2)
- KCNMB1 (potassium calcium-activated channel subfamily M regulatory beta subunit 1)
- KCNQ1 (potassium voltage-gated channel subfamily Q member 1)
- KCTD3 (potassium channel tetramerization domain containing 3)
- LAMP2 (lysosome associated membrane protein 2)
- LY96 (lymphocyte antigen 96)
- MAPK14 (mitogen-activated protein kinase 14)
- MC2R (melanocortin 2 receptor)
- MMP1 (matrix metallopeptidase 1)
- MRAP (melanocortin 2 receptor accessory protein)
- MUM1
- MYD88 (MYD88 innate immune signal transduction adaptor)
- NKX2-5 (NK2 homeobox 5)
- NUP42 (nucleoporin 42)
- OGG1 (8-oxoguanine DNA glycosylase)
- PLA2G4A (phospholipase A2 group IVA)
- PLCZ1 (phospholipase C zeta 1)
- POLD1 (DNA polymerase delta 1, catalytic subunit)
- POLE (DNA polymerase epsilon, catalytic subunit)
- POLG (DNA polymerase gamma, catalytic subunit)
- POLL (DNA polymerase lambda)
- PPARG (peroxisome proliferator activated receptor gamma)
- PPIB (peptidylprolyl isomerase B)
- PRKAG2 (protein kinase AMP-activated non-catalytic subunit gamma 2)
- PTPN23 (protein tyrosine phosphatase non-receptor type 23)
- S100A6 (S100 calcium binding protein A6)
- SFTPA1 (surfactant protein A1)
- SNAP25 (synaptosome associated protein 25)
- SPN (sialophorin)
- SRD5A2 (steroid 5 alpha-reductase 2)
- STAT3 (signal transducer and activator of transcription 3)
- SYT1 (synaptotagmin 1)
- TAP2 (transporter 2, ATP binding cassette subfamily B member)
- TAPBP (TAP binding protein)
- TARDBP (TAR DNA binding protein)
- TERC (telomerase RNA component)
- TGFBR3 (transforming growth factor beta receptor 3)
- TLR2 (toll like receptor 2)
- TLR4 (toll like receptor 4)
- TNFRSF11B (TNF receptor superfamily member 11b)
- TNFRSF1A (TNF receptor superfamily member 1A)
- TNFSF11 (TNF superfamily member 11)
- TP53 (tumor protein p53)
- TRPV6 (transient receptor potential cation channel subfamily V member 6)
- USP8 (ubiquitin specific peptidase 8)
- XPO1 (exportin 1)
